Organism: Gallus gallus
Source: Gene Ontology annotations
Aspect: molecular function
Evidence codes: IBA biological aspect of ancestor; IEA electronic annotation

Genes annotated directly (1):
- QPCT: enables, IEA; IBA

GO term: glutaminyl-peptide cyclotransferase activity
Catalysis of the reaction: N-terminal L-glutaminyl-[peptide] = N-terminal 5-oxo-L-prolyl-[peptide] + NH4+.
Identifier: GO:0016603
Parent terms: is a aminoacyltransferase activity; is a catalytic activity, acting on a protein
